Organism: Homo sapiens
Source: MSigDB 2026.2.Hs, GO cellular component

Members (38):
ARMC7, BUD13, CDC5L, CRIPT, CRNKL1, CWC15, CWC22, CWC27, DHX16, EFTUD2, GPKOW, PHF5A, PLRG1, PPIL2, PRPF8, RBM48, RBMX2, RNF113A, SCNM1, SF3B1, SF3B2, SF3B3, SF3B4, SF3B5, SF3B6,
SNIP1, SNRNP200, SNRNP40, SNRPB, SNRPD1, SNRPD2, SNRPD3, SNRPE, SNRPF, SNRPG, SNW1, SRRM1, SRRM2

Set: GOCC_U12_TYPE_CATALYTIC_STEP_2_SPLICEOSOME
U12-type catalytic step 2 spliceosome
Exact source: GO:0071018
